# Cct7

Organism: Mus musculus
Source: miEAA, miRTarBase mature

microRNAs (2):
- mmu-miR-329-3p
- mmu-miR-362-3p
